positive regulation of urine volume (GO:0035810)
Rattus norvegicus, miEAA, GO Annotations indirect mature

microRNAs (1):
- rno-miR-30e-5p
